Phenotype: absent lacrimal glands
Species: Mus musculus
Database: Mouse Genome Informatics, Mammalian Phenotype annotations of single-gene genotypes
Description: missing the glands that secrete tears
Identifier: MP:0001347
Synonyms: absence of lachrymal glands; absence of lacrimal glands; lacrimal gland aplasia
Parent terms: is a abnormal lacrimal gland morphology

Genes whose perturbation gives this phenotype (6):
- Otx1 (orthodenticle homeobox 1): Otx1<tm1Asim>/Otx1<tm1Asim> PMID:8841200; Otx1<tm1Sia>/Otx1<tm1Sia> PMID:9077465; Otx1<tm3(OTX2)Asim>/Otx1<tm3(OTX2)Asim> PMID:10068635; 2 more
- Fign (fidgetin): Fign<fi>/Fign<fi>
- Ndst1 (N-deacetylase/N-sulfotransferase (heparan glucosaminyl) 1): Ndst1<tm1.1Grob>/Ndst1<tm1.1Grob> PMID:18077586
- Fgf10 (fibroblast growth factor 10): Fgf10<tm1Wss>/Fgf10<tm1Wss> PMID:10964474
- Fgfr2 (fibroblast growth factor receptor 2): Fgfr2<m1Sgg>/Fgfr2<m1Sgg> PMID:20503384
- Trp63 (transformation related protein 63): Trp63<tm1Fmc>/Trp63<tm1Fmc> PMID:10227294
